DUSP4 (Homo sapiens): relations recorded in MSigDB transcription factor motif sets

DUSP4 has its expression controlled by ATF6; CUX1; E4F1; EBF2; ESR1; ETS2; FOXF2; FOXO4; LEF1; MAZ; MYC; MYCN; MYOD1; NF1; PAX2; PAX4; REPIN1; RFX1; STAT5B; TCF3.